Organism: Drosophila melanogaster
Source: FlyEnrichr library GO Biological Process GeneRIF
Set type: genes linked to the term through PubMed papers that mention both

Genes (15):
- Pink1 (PTEN-induced putative kinase 1)
- dpp (decapentaplegic)
- Piezo (piezo)
- fkh (fork head)
- Pkn (Protein kinase N)
- Rok (Rho kinase)
- park (parkin)
- osk (oskar)
- Arp1 (Actin-related protein 1)
- nej (nejire)
- erm (earmuff)
- Cbl (Cbl proto-oncogene)
- aub (aubergine)
- chinmo (Chronologically inappropriate morphogenesis)
- en (engrailed)

Gene list: regulation of stem cell division (GO:2000035)
